Organism: Homo sapiens
Source: Harmonizome dataset GWASdb SNP-Phenotype Associations
Set type: phenotype
Association: gene-phenotype associations by manual GWAS curation
Measurement: genetic association by data aggregation from genome-wide association and other genetic association studies

Genes (27):
- APOE (apolipoprotein E)
- TOMM40 (translocase of outer mitochondrial membrane 40)
- LPA (lipoprotein(a))
- LDLR (low density lipoprotein receptor)
- DNAH11 (dynein axonemal heavy chain 11)
- PRKAA1 (protein kinase AMP-activated catalytic subunit alpha 1)
- LRFN2 (leucine rich repeat and fibronectin type III domain containing 2)
- HMGCR (3-hydroxy-3-methylglutaryl-CoA reductase)
- PSCA (prostate stem cell antigen)
- ABCG8 (ATP binding cassette subfamily G member 8)
- SLCO1B1 (solute carrier organic anion transporter family member 1B1)
- APOC1 (apolipoprotein C1)
- ZBTB20 (zinc finger and BTB domain containing 20)
- PLCE1 (phospholipase C epsilon 1)
- FBXO11 (F-box protein 11)
- CETP (cholesteryl ester transfer protein)
- ABCC2 (ATP binding cassette subfamily C member 2)
- CHEK2 (checkpoint kinase 2)
- PLCXD2 (phosphatidylinositol specific phospholipase C X domain containing 2)
- MUC1 (mucin 1, cell surface associated)
- RELN (reelin)
- MTX1 (metaxin 1)
- TRIM46 (tripartite motif containing 46)
- LY6K (lymphocyte antigen 6 family member K)
- PCNP (PEST proteolytic signal containing nuclear protein)
- SPATA6L (spermatogenesis associated 6 like)
- ZBTB11 (zinc finger and BTB domain containing 11)

Gene list: neoplasm of the stomach
A tumor (abnormal growth of tissue) of the stomach. (Human Phenotype Ontology, HP_0006753)
Link: http://jjwanglab.org/gwasdb/gwasdb2/gwasdb2/go_trait/HP:0006753
